Organism: Homo sapiens
Source: GeneSigDB
Tissue: Bladder
Study organism: Human
Platform: Custom cDNA Array
Source paper: PMID 15930339, Table21

Genes (24):
- ACADSB (acyl-CoA dehydrogenase short/branched chain)
- AKAP12 (A-kinase anchoring protein 12)
- C1S (complement C1s)
- COL1A2 (collagen type I alpha 2 chain)
- COL6A3 (collagen type VI alpha 3 chain)
- CTSE (cathepsin E)
- CTSK (cathepsin K)
- FGB (fibrinogen beta chain)
- FN1 (fibronectin 1)
- INHBA (inhibin subunit beta A)
- LUM (lumican)
- MFGE8 (milk fat globule EGF and factor V/VIII domain containing)
- MT1E (metallothionein 1E)
- MT1F (metallothionein 1F)
- MT1H (metallothionein 1H)
- MT1X (metallothionein 1X)
- NUTF2 (nuclear transport factor 2)
- POSTN (periostin)
- RFX5 (regulatory factor X5)
- RGS1 (regulator of G protein signaling 1)
- SPINK1 (serine peptidase inhibitor Kazal type 1)
- STIP1 (stress induced phosphoprotein 1)
- SULF1 (sulfatase 1)
- TIMP2 (TIMP metallopeptidase inhibitor 2)

Signature: Bladder_Blaveri05_25genes
Table 2. PAM classifier of muscle-invasive (pT2-pT4) versus superficial (pTa and pT1) tumors * Genes are sorted according to the best prediction between classes. † All genes have been sequence verified. ‡ The fold change of muscle-invasive to superficial expression.
